Organism: Canis lupus familiaris
Source: Gene Ontology annotations
Aspect: molecular function
Evidence codes: IEA electronic annotation

Genes annotated directly (1):
- ACSF3: enables, IEA

GO term: malonyl-CoA synthetase activity
Catalysis of the reaction: malonate + ATP + coenzyme A = malonyl-CoA + AMP + diphosphate.
Identifier: GO:0090409
Parent terms: is a CoA-ligase activity
